# GO0002042 cell migration involved in sprouting angiogenesis

Organism: Mus musculus
Source: miEAA, miRWalk GO mature

microRNAs (16):
- mmu-miR-124-3p
- mmu-miR-133a-3p
- mmu-miR-150-5p
- mmu-miR-16-5p
- mmu-miR-19b-3p
- mmu-miR-1a-3p
- mmu-miR-20b-5p
- mmu-miR-223-3p
- mmu-miR-26a-5p
- mmu-miR-297a-5p
- mmu-miR-301b-3p
- mmu-miR-340-5p
- mmu-miR-362-5p
- mmu-miR-541-5p
- mmu-miR-9-5p
- mmu-miR-93-5p
